# leptomycin B binding

Organism: Mus musculus
Source: Gene Ontology annotations
Aspect: molecular function
Evidence codes: IDA direct assay

Binding to leptomycin B.

Genes annotated directly (1):
- Id3 (inhibitor of DNA binding 3): enables, IDA PMID:23523789

Identifier: GO:1901707
Parent terms: is a fatty acid binding; is a heterocyclic compound binding
